ZNF705D (zinc finger protein 705D)
Homo sapiens, ChEA3 tissue library, osteoblast

Content: genes co-expressed with the factor in samples of this tissue

Co-expressed genes (300):
AC005357.1, BICD1P1, SYT4, CYMP, GJA8, HCG4P8, EGLN3, BMP2, NDUFAF4P2, ACKR3, FGFR3P1, DUTP5, ARC, KRT8P23, PTGS2, AC017104.4, RP11-349G13.2, RP11-410C4.1, SPRY2, CTC-260E6.2, HSPE1P16, KCNK18, OR1D4, RPSAP52, RP11-8J9.5,
TAAR5, LARP7P2, PRKACG, AC012075.1, AC013269.5, CARD17P, CTB-60E11.12, CTC-258N23.3, CTD-2210A23.1, DEFB104A, GS1-590J6.2, IGLVI-68, LRRC72, MTND4LP26, OR4H12P, OR51A3P, OR51F2, OR52B4, RBM22P1, RP11-688H10.1, RP11-864N7.1, TEX28, MARK2P15, IFNA1, MED6P1,
NXPH1, OR7E160P, RP11-647P12.2, RPL5P2, CT45A3, AMD1P2, CTB-118P15.3, KIR2DS3, MTCO1P20, OR8B6P, PROKR2, RP11-335E8.1, RP11-474C8.5, ST6GALNAC2P1, ADAM24P, DEFB104B, RP11-483E23.3, RP11-493E3.2, RP11-541H12.1, SMUG1P1, TUBB8P10, CTD-2105E13.6, OR5BR1P, RPS3AP40, RP11-561N12.8,
NR1D1, OR2W4P, OR5BH1P, KIR2DS2, PLPPR1, AC002523.1, AC006335.10, AC009491.2, AC062016.1, AC062022.1, AC069513.1, AC097533.1, AC133104.2, APCS, ARAFP1, ARHGAP42P1, BNIP3P35, C11orf98P1, CDY2A, CDY6P, CFC1B, CYP2A7P1, DEFB107A, DPPA2P4, FAM90A16,
GNPATP, GPR42, HIGD1AP6, HMGN1P32, HSFY6P, IFNA14, IGHV3-37, IGHVIV-44-1, IGKV1OR2-6, IGLV3-7, IGLV4-69, KB-1073A2.1, KRT16P2, LL22NC03-84E4.8, MTCO3P31, MTCYBP1, MTND3P8, MTND6P11, MTND6P12, MTND6P8, OR11Q1P, OR13D2P, OR2AS1P, OR4A19P, OR4C10P,
OR4E1, OR4U1P, OR52L2P, OR5AM1P, OR5W2, OR8B1P, OR8B9P, OR9G9, RARRES2P10, RBMY2BP, RETN, RP1-207H1.2, RP1-20N18.4, RP11-101K23.1, RP11-107E21.1, RP11-1217F2.17, RP11-1217F2.22, RP11-1396O13.14, RP11-143N13.4, RP11-158L12.2, RP11-265D19.8, RP11-288D15.1, RP11-289E15.1, RP11-292K15.2, RP11-314A15.3,
RP11-336F14.1, RP11-344N17.15, RP11-347H15.6, RP11-359P18.8, RP11-361F19.1, RP11-367O10.1, RP11-408E5.6, RP11-432I13.5, RP11-475F14.1, RP11-481L19.2, RP11-50O21.1, RP11-511P7.4, RP11-598G2.1, RP11-65B23.5, RP11-707M1.9, RP11-81M19.1, RP11-993B23.1, RP4-742C19.12, RP5-905H7.7, RPL12P40, RPL12P49, RPL23AP26, RPL23AP54, RPL31P57, RPL35AP22,
RPS15AP7, RPS28P8, SPPL2C, SUMO2P4, TRAJ45, TRAJ52, TRAV21, TRAV6, TRBV27, TREML5P, TSPY11P, TSPY13P, UBTFL1, USP9YP12, AC009784.4, AC010141.6, AC016907.2, AC083760.1, AC087392.1, AP000438.4, BUB1P1, CTC-339O9.2, DEFB107B, HLA-DPA3, IGHV1OR15-9,
IGHV1OR21-1, IGHV3-32, IGKV1-35, IGLL4P, IGLV3-17, IGLV3-27, IGLV5-37, KRT90P, KRTAP19-11P, MTCO1P9, MTND3P3, MTND6P15, OFD1P18Y, OR4A11P, OR4A2P, OR4A47, OR7E103P, OR5AO1P, OR5D14, OR7E5P, OR9K2, OR9P1P, REG1B, RP11-138C24.2, RP11-151M7.1,
RP11-19P22.7, RP11-235G24.2, RP11-281H11.2, RP11-285A15.1, RP11-294J22.5, RP11-362I1.2, RP11-404F10.6, RP11-415H23.4, RP11-572H4.1, RP11-573C10.1, RP11-690D19.4, RP11-72M10.5, RP11-805L22.1, RP4-668E10.2, RPS26P24, SLC20A1P1, SURF6P1, THEMIS3P, TRAJ39, TRAJ53, TRAV11, TRAV4, TRAV9-2, TSPY10, TUBB4BP4,
UBTFL5, USP12PY, USP9YP17, VN1R4, WFDC9, MRPL45P1, RP11-1394O16.1, NTF6A, RP3-431C21.1, FNDC3CP, PLIN2, ATP5MFP6, RPS12P10, AC009494.3, CACNA1G, RP11-25C15.1, AC016909.2, RP11-63N3.2, TRAJ7, MAPKAPK5P1, PPP1R26P2, TRAV19, MTND2P11, RP11-513D4.3, MAGEB4,
RP11-272J7.6, HMOX1, BRD7P6, CALML3, CTA-369K23.1, MTND5P34, OR7E16P, SPATA31E2P, CTD-2515C13.1, RCC2P7, ATF1P1, SDR42E1P1, SOHLH1, AC073465.2, RP11-193H5.7, ZACNP1, SSU72P6, KRTAP9-12P, LRRC52, BRIX1P1, KRTAP4-2, PSKH2, RP11-21G20.4, HSPA7, AC016831.5
